phospholipid metabolic process (GO:0006644)
Homo sapiens, miEAA, GO Annotations indirect mature

microRNAs (639):
hsa-miR-1228-3p, hsa-miR-4306, hsa-miR-101-5p, hsa-miR-378a-5p, hsa-miR-190a-3p, hsa-miR-3120-3p, hsa-miR-1587, hsa-miR-466, hsa-miR-7155-5p, hsa-miR-3665, hsa-miR-5692c, hsa-miR-6738-3p, hsa-miR-185-5p, hsa-miR-766-5p, hsa-miR-6883-5p, hsa-miR-675-3p, hsa-miR-3162-3p, hsa-miR-6751-5p, hsa-miR-122-3p, hsa-miR-6717-5p, hsa-miR-455-3p, hsa-miR-3929, hsa-miR-502-5p, hsa-miR-484, hsa-miR-5089-5p,
hsa-miR-548au-5p, hsa-miR-24-3p, hsa-miR-3152-5p, hsa-miR-4468, hsa-miR-7112-5p, hsa-miR-134-3p, hsa-miR-184, hsa-miR-552-3p, hsa-miR-548am-3p, hsa-miR-4524b-3p, hsa-miR-548as-5p, hsa-miR-4452, hsa-miR-6819-5p, hsa-miR-4511, hsa-miR-148b-3p, hsa-miR-128-3p, hsa-miR-5572, hsa-miR-7157-3p, hsa-miR-4697-5p, hsa-miR-3184-5p, hsa-miR-4535, hsa-miR-369-3p, hsa-miR-6829-5p, hsa-miR-3190-5p, hsa-miR-616-5p,
hsa-miR-548c-5p, hsa-miR-188-3p, hsa-miR-8083, hsa-miR-644a, hsa-miR-4802-3p, hsa-miR-1343-5p, hsa-miR-449a, hsa-miR-3677-5p, hsa-miR-6791-3p, hsa-miR-342-5p, hsa-miR-8064, hsa-miR-6811-5p, hsa-miR-548aq-3p, hsa-miR-486-3p, hsa-miR-4741, hsa-miR-3176, hsa-miR-504-3p, hsa-miR-181c-5p, hsa-miR-1236-3p, hsa-miR-6778-5p, hsa-miR-511-5p, hsa-miR-760, hsa-miR-4260, hsa-miR-367-3p, hsa-miR-559,
hsa-miR-6747-5p, hsa-miR-3674, hsa-miR-4722-5p, hsa-miR-6794-3p, hsa-miR-6742-3p, hsa-miR-6833-3p, hsa-miR-5787, hsa-miR-3150b-3p, hsa-miR-544a, hsa-miR-548o-3p, hsa-miR-193b-3p, hsa-miR-3916, hsa-miR-223-5p, hsa-miR-483-5p, hsa-miR-3166, hsa-miR-4428, hsa-miR-548ad-5p, hsa-miR-6891-3p, hsa-miR-6870-3p, hsa-miR-580-3p, hsa-miR-4753-3p, hsa-miR-574-5p, hsa-miR-4488, hsa-miR-8067, hsa-miR-650,
hsa-miR-6814-5p, hsa-miR-5590-3p, hsa-miR-6803-5p, hsa-miR-3672, hsa-miR-6888-3p, hsa-miR-93-5p, hsa-miR-103a-3p, hsa-miR-3179, hsa-miR-4487, hsa-miR-6134, hsa-miR-637, hsa-miR-6752-5p, hsa-miR-873-5p, hsa-miR-4446-3p, hsa-miR-6847-5p, hsa-miR-4755-5p, hsa-miR-615-3p, hsa-miR-4279, hsa-miR-4700-5p, hsa-miR-6721-5p, hsa-miR-92b-3p, hsa-miR-1206, hsa-miR-555, hsa-miR-4800-3p, hsa-miR-424-5p,
hsa-miR-6737-3p, hsa-miR-3926, hsa-miR-411-5p, hsa-miR-1911-3p, hsa-miR-4421, hsa-miR-5196-5p, hsa-miR-665, hsa-miR-4735-3p, hsa-miR-6891-5p, hsa-miR-6864-3p, hsa-miR-6842-3p, hsa-miR-6836-3p, hsa-miR-7113-3p, hsa-miR-30b-3p, hsa-miR-6883-3p, hsa-miR-99a-5p, hsa-miR-431-5p, hsa-miR-130a-3p, hsa-miR-548ba, hsa-miR-365a-5p, hsa-miR-181d-5p, hsa-miR-4692, hsa-miR-4327, hsa-miR-5699-3p, hsa-miR-6881-5p,
hsa-miR-3664-3p, hsa-miR-5186, hsa-miR-451b, hsa-miR-8089, hsa-miR-32-5p, hsa-miR-1246, hsa-miR-873-3p, hsa-miR-142-5p, hsa-miR-326, hsa-miR-601, hsa-miR-762, hsa-miR-6818-5p, hsa-miR-15a-5p, hsa-miR-3135b, hsa-miR-548o-5p, hsa-miR-6742-5p, hsa-miR-4522, hsa-miR-4685-3p, hsa-miR-5194, hsa-miR-6506-5p, hsa-miR-548ap-5p, hsa-miR-18a-5p, hsa-miR-4302, hsa-miR-6799-5p, hsa-miR-5190,
hsa-miR-6895-3p, hsa-miR-218-5p, hsa-miR-3190-3p, hsa-miR-4691-3p, hsa-miR-6873-3p, hsa-miR-653-3p, hsa-miR-3160-5p, hsa-miR-6516-3p, hsa-miR-449b-5p, hsa-miR-6756-5p, hsa-miR-3689d, hsa-miR-4664-5p, hsa-miR-548d-5p, hsa-miR-939-3p, hsa-miR-4284, hsa-miR-548ab, hsa-miR-620, hsa-miR-6844, hsa-miR-377-5p, hsa-miR-4533, hsa-miR-147a, hsa-miR-6812-5p, hsa-miR-335-3p, hsa-miR-4328, hsa-miR-4277,
hsa-miR-548l, hsa-miR-611, hsa-miR-6824-3p, hsa-miR-4736, hsa-miR-3612, hsa-miR-373-5p, hsa-miR-6758-5p, hsa-miR-1915-5p, hsa-miR-6848-5p, hsa-miR-6855-5p, hsa-miR-3664-5p, hsa-miR-5700, hsa-miR-6805-3p, hsa-miR-193b-5p, hsa-miR-3666, hsa-miR-1303, hsa-miR-4733-5p, hsa-miR-219b-3p, hsa-miR-4716-5p, hsa-miR-155-5p, hsa-miR-590-3p, hsa-miR-548x-3p, hsa-miR-6785-5p, hsa-miR-597-3p, hsa-miR-6516-5p,
hsa-miR-4423-5p, hsa-miR-338-5p, hsa-miR-7151-3p, hsa-miR-25-3p, hsa-miR-4750-3p, hsa-miR-548ae-3p, hsa-miR-767-5p, hsa-miR-367-5p, hsa-miR-4675, hsa-miR-3065-5p, hsa-miR-4447, hsa-miR-4502, hsa-miR-6835-5p, hsa-miR-1304-3p, hsa-miR-505-5p, hsa-miR-5691, hsa-miR-924, hsa-miR-6738-5p, hsa-miR-545-3p, hsa-miR-550a-5p, hsa-miR-548m, hsa-miR-4524a-3p, hsa-miR-4478, hsa-miR-4696, hsa-miR-3064-3p,
hsa-miR-4659a-3p, hsa-miR-1271-3p, hsa-miR-6851-5p, hsa-miR-4776-5p, hsa-miR-377-3p, hsa-miR-670-3p, hsa-miR-5589-5p, hsa-miR-548ae-5p, hsa-miR-4661-5p, hsa-miR-6778-3p, hsa-miR-3160-3p, hsa-miR-3689b-3p, hsa-miR-7106-5p, hsa-miR-1295b-3p, hsa-miR-636, hsa-miR-4789-3p, hsa-miR-573, hsa-miR-7856-5p, hsa-miR-6849-3p, hsa-miR-4437, hsa-miR-5001-5p, hsa-miR-135b-3p, hsa-miR-3131, hsa-miR-4667-5p, hsa-miR-4789-5p,
hsa-miR-5008-3p, hsa-miR-338-3p, hsa-miR-4514, hsa-miR-5680, hsa-miR-106a-3p, hsa-miR-3125, hsa-miR-5192, hsa-miR-4751, hsa-miR-150-5p, hsa-miR-124-3p, hsa-miR-6755-5p, hsa-miR-7160-5p, hsa-miR-1237-5p, hsa-miR-122-5p, hsa-miR-6781-5p, hsa-miR-593-3p, hsa-miR-3689a-3p, hsa-miR-4656, hsa-miR-1827, hsa-miR-1270, hsa-miR-1296-3p, hsa-miR-6833-5p, hsa-miR-622, hsa-miR-371a-5p, hsa-miR-8057,
hsa-miR-6855-3p, hsa-miR-6504-3p, hsa-miR-1273h-5p, hsa-miR-8087, hsa-miR-5692b, hsa-miR-548j-3p, hsa-miR-372-5p, hsa-miR-8052, hsa-miR-6779-5p, hsa-miR-34c-5p, hsa-miR-30e-3p, hsa-miR-4430, hsa-miR-4752, hsa-miR-10a-5p, hsa-miR-6796-5p, hsa-miR-7704, hsa-miR-4282, hsa-miR-100-5p, hsa-miR-4649-3p, hsa-miR-4469, hsa-miR-6890-5p, hsa-miR-6770-5p, hsa-miR-181b-5p, hsa-miR-7110-3p, hsa-miR-564,
hsa-miR-4743-5p, hsa-miR-4531, hsa-miR-3675-3p, hsa-miR-5690, hsa-miR-26b-5p, hsa-miR-23a-5p, hsa-miR-6501-5p, hsa-miR-5698, hsa-miR-4721, hsa-miR-4425, hsa-miR-3121-3p, hsa-miR-6511b-5p, hsa-miR-92a-3p, hsa-miR-922, hsa-miR-1910-3p, hsa-miR-10b-5p, hsa-miR-548ak, hsa-miR-3686, hsa-miR-4768-3p, hsa-miR-10b-3p, hsa-miR-3151-5p, hsa-miR-4781-3p, hsa-miR-6508-5p, hsa-miR-625-3p, hsa-miR-5007-5p,
hsa-miR-3173-3p, hsa-miR-548au-3p, hsa-miR-5197-5p, hsa-miR-6747-3p, hsa-miR-619-5p, hsa-miR-548aj-3p, hsa-miR-98-5p, hsa-miR-6817-3p, hsa-miR-6876-5p, hsa-miR-6829-3p, hsa-miR-6808-5p, hsa-miR-5196-3p, hsa-miR-4257, hsa-miR-4742-3p, hsa-miR-550a-3-5p, hsa-miR-7-5p, hsa-miR-4494, hsa-miR-548p, hsa-miR-301b-3p, hsa-miR-25-5p, hsa-miR-512-5p, hsa-miR-340-3p, hsa-miR-4778-5p, hsa-miR-6841-3p, hsa-miR-6764-3p,
hsa-miR-3157-5p, hsa-miR-4722-3p, hsa-miR-9-5p, hsa-miR-2278, hsa-miR-302f, hsa-miR-6889-3p, hsa-miR-1272, hsa-miR-15b-5p, hsa-miR-30d-3p, hsa-miR-3977, hsa-miR-5006-3p, hsa-miR-301a-3p, hsa-miR-4295, hsa-miR-138-5p, hsa-miR-132-3p, hsa-miR-548w, hsa-miR-4762-5p, hsa-miR-6732-3p, hsa-miR-5692a, hsa-miR-4289, hsa-miR-5584-5p, hsa-miR-6727-3p, hsa-miR-6077, hsa-miR-205-5p, hsa-miR-6800-3p,
hsa-miR-130b-3p, hsa-miR-21-5p, hsa-miR-4498, hsa-miR-145-3p, hsa-miR-497-5p, hsa-miR-1255b-2-3p, hsa-miR-4499, hsa-miR-6893-5p, hsa-miR-129-5p, hsa-miR-7847-3p, hsa-miR-615-5p, hsa-miR-1-3p, hsa-miR-1305, hsa-miR-1267, hsa-miR-27b-3p, hsa-miR-6867-3p, hsa-miR-423-5p, hsa-miR-6845-3p, hsa-miR-8053, hsa-miR-6783-5p, hsa-miR-7114-3p, hsa-miR-7154-3p, hsa-miR-363-5p, hsa-miR-1252-5p, hsa-miR-6884-5p,
hsa-miR-558, hsa-miR-6842-5p, hsa-miR-660-3p, hsa-miR-342-3p, hsa-miR-454-3p, hsa-miR-4695-5p, hsa-miR-34a-3p, hsa-miR-654-3p, hsa-miR-6867-5p, hsa-miR-4505, hsa-miR-7110-5p, hsa-miR-633, hsa-miR-744-3p, hsa-miR-3135a, hsa-miR-6789-3p, hsa-miR-7845-5p, hsa-miR-17-3p, hsa-miR-27a-3p, hsa-miR-548aq-5p, hsa-miR-3130-3p, hsa-miR-6083, hsa-miR-4793-5p, hsa-miR-4756-3p, hsa-miR-642a-5p, hsa-miR-4784,
hsa-miR-567, hsa-miR-548ai, hsa-miR-192-3p, hsa-miR-3616-5p, hsa-miR-6824-5p, hsa-miR-1281, hsa-miR-548ag, hsa-miR-183-5p, hsa-miR-498-5p, hsa-miR-548y, hsa-miR-1468-3p, hsa-miR-4674, hsa-miR-4698, hsa-miR-6840-3p, hsa-miR-1247-3p, hsa-miR-6846-5p, hsa-miR-18b-5p, hsa-miR-711, hsa-miR-28-3p, hsa-miR-4747-5p, hsa-miR-518c-5p, hsa-miR-6880-5p, hsa-miR-6830-3p, hsa-miR-584-3p, hsa-miR-4492,
hsa-miR-6780a-5p, hsa-miR-3170, hsa-miR-1180-5p, hsa-miR-4432, hsa-miR-183-3p, hsa-miR-6510-3p, hsa-miR-499a-5p, hsa-miR-6745, hsa-miR-330-5p, hsa-miR-5010-3p, hsa-miR-2467-3p, hsa-miR-607, hsa-miR-138-2-3p, hsa-miR-4795-5p, hsa-miR-4797-5p, hsa-miR-7156-3p, hsa-miR-6734-3p, hsa-miR-365b-5p, hsa-miR-8055, hsa-miR-8070, hsa-miR-4644, hsa-miR-3613-3p, hsa-miR-149-3p, hsa-miR-4287, hsa-miR-216a-5p,
hsa-miR-195-5p, hsa-miR-4662a-5p, hsa-miR-6509-5p, hsa-miR-5571-5p, hsa-miR-4485-5p, hsa-miR-6734-5p, hsa-miR-6804-3p, hsa-miR-6511a-5p, hsa-miR-363-3p, hsa-miR-1976, hsa-miR-3074-3p, hsa-miR-4771, hsa-miR-548bb-5p, hsa-miR-193a-5p, hsa-miR-4709-3p, hsa-miR-608, hsa-miR-6827-5p, hsa-miR-6856-5p, hsa-miR-378g, hsa-miR-4435, hsa-miR-29a-3p, hsa-miR-4731-5p, hsa-miR-4513, hsa-miR-3667-3p, hsa-miR-34a-5p,
hsa-miR-335-5p, hsa-miR-6783-3p, hsa-miR-4446-5p, hsa-miR-500a-3p, hsa-miR-374a-5p, hsa-miR-550b-2-5p, hsa-miR-3652, hsa-miR-548j-5p, hsa-miR-4472, hsa-miR-30a-3p, hsa-miR-6859-5p, hsa-miR-8485, hsa-miR-548h-5p, hsa-miR-374b-5p, hsa-miR-130b-5p, hsa-miR-4667-3p, hsa-miR-4768-5p, hsa-miR-548i, hsa-miR-3202, hsa-miR-6869-5p, hsa-miR-548ah-3p, hsa-miR-1323, hsa-miR-6822-3p, hsa-miR-3149, hsa-miR-4700-3p,
hsa-miR-6748-5p, hsa-miR-5702, hsa-miR-6885-3p, hsa-miR-647, hsa-miR-6515-3p, hsa-miR-3658, hsa-miR-6823-5p, hsa-miR-6832-3p, hsa-miR-1207-3p, hsa-miR-548b-5p, hsa-miR-4276, hsa-miR-485-5p, hsa-miR-6804-5p, hsa-miR-186-3p, hsa-miR-548k, hsa-miR-939-5p, hsa-miR-1233-5p, hsa-let-7b-5p, hsa-miR-23b-5p, hsa-miR-6737-5p, hsa-miR-570-5p, hsa-miR-181a-5p, hsa-miR-4537, hsa-miR-548c-3p, hsa-miR-339-5p,
hsa-miR-3121-5p, hsa-miR-4643, hsa-miR-4651, hsa-miR-548am-5p, hsa-miR-197-3p, hsa-miR-3620-5p, hsa-miR-548a-5p, hsa-miR-513a-5p, hsa-miR-548av-5p, hsa-miR-6086, hsa-miR-940, hsa-miR-491-5p, hsa-miR-3922-3p, hsa-miR-6818-3p, hsa-miR-744-5p, hsa-miR-3199, hsa-miR-548s, hsa-miR-6809-3p, hsa-miR-4793-3p, hsa-miR-3147, hsa-miR-4262, hsa-miR-548ay-5p, hsa-miR-4659b-3p, hsa-miR-6787-3p, hsa-miR-6736-3p,
hsa-miR-371b-5p, hsa-miR-5697, hsa-miR-6766-5p, hsa-miR-1910-5p, hsa-miR-16-5p, hsa-miR-765, hsa-miR-6823-3p, hsa-miR-6499-3p, hsa-miR-6827-3p, hsa-miR-5582-3p, hsa-miR-450a-2-3p, hsa-miR-6740-5p, hsa-miR-1253, hsa-miR-6852-5p, hsa-miR-4695-3p, hsa-miR-1914-3p, hsa-miR-1343-3p, hsa-miR-297, hsa-miR-6887-3p, hsa-miR-562, hsa-miR-3120-5p, hsa-miR-6832-5p, hsa-miR-26b-3p, hsa-miR-548ar-5p, hsa-miR-7159-5p,
hsa-miR-4715-3p, hsa-miR-6838-5p, hsa-miR-4662a-3p, hsa-miR-4476, hsa-miR-4666b, hsa-miR-194-3p, hsa-miR-4772-3p, hsa-miR-3689c, hsa-miR-6890-3p, hsa-miR-8054, hsa-miR-4728-5p, hsa-miR-4684-5p, hsa-miR-4639-3p, hsa-miR-6072
